Organism: Mus musculus
Source: MSigDB 2026.2.Mm, Reactome pathways

Members (19):
- Col11a1 (collagen, type XI, alpha 1)
- Col11a2 (collagen, type XI, alpha 2)
- Col24a1 (collagen, type XXIV, alpha 1)
- Col27a1 (collagen, type XXVII, alpha 1)
- Col2a1 (collagen, type II, alpha 1)
- Col3a1 (collagen, type III, alpha 1)
- Col5a1 (collagen, type V, alpha 1)
- Col5a2 (collagen, type V, alpha 2)
- Col5a3 (collagen, type V, alpha 3)
- Fn1 (fibronectin 1)
- Hgf (hepatocyte growth factor)
- Itga2 (integrin alpha 2)
- Itga3 (integrin alpha 3)
- Itgb1 (integrin beta 1 (fibronectin receptor beta))
- Lama4 (laminin, alpha 4)
- Megf11 (multiple EGF-like-domains 11)
- Met (met proto-oncogene, receptor tyrosine kinase)
- Ptk2 (PTK2 protein tyrosine kinase 2)
- Src (src proto-oncogene, non-receptor tyrosine kinase)

Gene set: REACTOME_MET_ACTIVATES_PTK2_SIGNALING
MET activates PTK2 signaling
Exact source: R-MMU-8874081
